Organism: Aspergillus nidulans FGSC A4
Source: Gene Ontology annotations
Aspect: biological process
Evidence codes: IBA biological aspect of ancestor; IEA electronic annotation

Genes annotated directly (3):
- abfC: involved in, IBA
- ANIA_03991 (glycoside hydrolase family 88 protein): involved in, IBA
- ANIA_11078 (uncharacterized protein): involved in, IBA

Genes annotated directly: involved in, IEA (19):
xgeA, exg1, manF, ANIA_09166, manB, manA, manD, ANIA_02709, mndB, exgB, exgD, ANIA_08068, ANIA_11143, ANIA_07402, eglA, eglB, manC, ANIA_03013, ANIA_01332

Further genes annotated to more specific terms (93):
abfA, abfB, abnA, abnB, abnC, abnD, agdC, aglC, aglD, aguA, AN2528, AN8327, ANIA_00245, ANIA_01273, ANIA_02217, ANIA_02356, ANIA_02599, ANIA_03369, ANIA_03774, ANIA_03883, ANIA_03950, ANIA_04860, ANIA_05463, ANIA_05808, ANIA_07401,
ANIA_07966, ANIA_08947, ANIA_10060, ANIA_10124, ANIA_10274, ANIA_10277, ANIA_10375, ANIA_11626, atg12, atg18, atg2, atg3, axeA, axhA-2, bglA, bglB, bglC, bglD, bglE, bglF, bglG, bglH, bglI, bglJ, bglK,
bglL, bglM, bglN, bglO, btgC, btgE, bxlB, cbhA, cbhB, cbhC, celB, eglD, faeC, galA, glpV, hsv2, pelA, pelB, pelC, pelD, pelF, pgaB, pgaD, pgaX-1, pgaX-2,
pgxB, plyA, plyB, plyD, plyE, plyF, plyG, plyH, pmeA, rglA, rglB, rhgA, xghA, xlnA, xlnB, xlnC, xlnD, xlnR

GO term: polysaccharide catabolic process
The chemical reactions and pathways resulting in the breakdown of a polysaccharide, a polymer of many (typically more than 10) monosaccharide residues linked glycosidically.
Identifier: GO:0000272
Synonyms: polysaccharide breakdown; polysaccharide catabolism; polysaccharide degradation
Parent terms: is a polysaccharide metabolic process; is a macromolecule catabolic process; is a carbohydrate catabolic process
Child terms with annotated genes: glucan catabolic process (50); arabinan catabolic process (9); cell wall polysaccharide catabolic process (8); pectin catabolic process (38); hemicellulose catabolic process (11)
